# Esophageal Varix

Organism: Homo sapiens
Source: Enrichr library GeDiPNet 2023
Set type: genes associated with a disease
Resource: http://gedipnet.bicnirrh.res.in/

Genes (25):
- ACVRL1 (activin A receptor like type 1)
- RBPJ (recombination signal binding protein for immunoglobulin kappa J region)
- GDF2 (growth differentiation factor 2)
- KRT8 (keratin 8)
- GBE1 (1,4-alpha-glucan branching enzyme 1)
- ARHGAP31 (Rho GTPase activating protein 31)
- SLC30A10 (solute carrier family 30 member 10)
- DLL4 (delta like canonical Notch ligand 4)
- EOGT (EGF domain specific O-linked N-acetylglucosamine transferase)
- PKHD1 (PKHD1 ciliary IPT domain containing fibrocystin/polyductin)
- ENG (endoglin)
- JAK2 (Janus kinase 2)
- ATP7B (ATPase copper transporting beta)
- SMAD4 (SMAD family member 4)
- PHKA2 (phosphorylase kinase regulatory subunit alpha 2)
- LIPA (lipase A, lysosomal acid type)
- DOCK6 (dedicator of cytokinesis 6)
- CBS (cystathionine beta-synthase)
- PHKG2 (phosphorylase kinase catalytic subunit gamma 2)
- ANKRD11 (ankyrin repeat domain 11)
- STN1 (STN1 subunit of CST complex)
- KRT18 (keratin 18)
- SST (somatostatin)
- NOTCH1 (notch receptor 1)
- F5 (coagulation factor V)
